Phenotype: eye bleb
Species: Mus musculus
Database: Mouse Genome Informatics, Mammalian Phenotype annotations of single-gene genotypes
Description: presence of blister-like structures formed in the eye during embryonic development that are usually filled with blood
Identifier: MP:0008855
Parent terms: is a abnormal eye development

Genes whose perturbation gives this phenotype (1):
- Frem2 (Fras1 related extracellular matrix protein 2): Frem2<my>/Frem2<my>
